Gene set: Early Microglia E2 3 Matcovitch-Natan Et Al. 2016
Species: Homo sapiens
Database: Enrichr library MAGNET 2023
Set type: genes differentially expressed in disease samples or models against controls
Resource: https://magnet-winterlab.herokuapp.com/

Genes (449):
ABHD17A, ABI2, ACAT2, ACO1, ACO2, ACTG1, ACTL6A, ACTN1, ACTN4, AGPAT5, AHCY, AK3, ANGPTL4, ANLN, ANP32B, APEX1, API5, ARHGAP1, ARL6IP4, ARPC2, ATAD2, ATIC, ATOX1, ATP2A2, ATP5F1B,
ATP5F1C, ATP5MC2, ATXN10, AURKA, AURKB, BAG1, BAG2, BARD1, BLMH, BOP1, BRI3BP, BUB1B, BYSL, CAD, CAPN12, CAPRIN1, CBX5, CCDC50, CCNA2, CCNB1, CCNB2, CCND3, CCNE1, CCNE2, CCNF,
CCT3, CCT7, CCT8, CD79B, CDC16, CDC23, CDC25A, CDC25C, CDC34, CDCA2, CDCA3, CDCA5, CDCA7, CDCA7L, CDCA8, CDK1, CDK2AP1, CDKN2C, CDT1, CENPA, CENPE, CENPM, CENPN, CEP55, CFL1,
CHAF1A, CHEK2, CIMIP2A, CKAP2, CKAP2L, CKAP5, CNOT6, COPB1, COPS5, CORO1C, COTL1, COX6C, CS, CSDE1, CSE1L, CTDSPL, CTPS1, DAP3, DBF4, DCP2, DDX1, DDX54, DHX15, DHX9, DKC1,
DLGAP5, DNA2, DNAJA1, DNAJC9, DNMT1, DNMT3B, DOHH, DPP9, DTL, DUS1L, DYNLL2, E2F6, E2F7, E2F8, EEF1A1, EEF1G, EFTUD2, EHBP1L1, EIF1AD, EIF3A, EIF3B, EIF3D, EIF3H, EIF4A3, EIF4B,
EIF4G2, ELAVL3, EMILIN1, EPRS1, EVI2B, EZH2, EZR, FAM120A, FAM50A, FASN, FBXW8, FEN1, FIGNL1, FKBP4, FLNA, FNTB, FUBP1, FYN, G3BP1, GALE, GALK1, GART, GAS2L3, GLUD1, GNAS,
GOT2, GPD2, GRHPR, GSPT1, GTSE1, GYG1, HADHA, HAT1, HAUS4, HAUS5, HDAC2, HDAC9, HDGF, HDLBP, HEATR1, HELLS, HIF3A, HIRIP3, HMBS, HMGA1, HMGB1, HMGN1, HMGN2, HMMR, HNRNPA0,
HNRNPA1, HNRNPA3, HNRNPLL, HNRNPM, HSD17B12, HSP90AA1, HSP90AB1, HSPA4, HSPA5, HSPA8, HSPH1, IARS1, IDH2, IGBP1, IGF2BP3, IMPA2, INCENP, INTS2, INTS8, IPO5, ITGAL, KARS1, KCTD10, KHDRBS1, KIF15,
KIF20A, KIF23, KIF2C, KIF4A, KNSTRN, KPNA2, KRAS, LAMTOR2, LARP7, LCORL, LIG1, LMNB1, LMNB2, LSM12, LSM6, LSP1, LYPLAL1, MAGED2, MAP1B, MAPK1, MCM2, MCM3, MCM5, MDK, MELK,
MIEN1, MIX23, MORF4L1, MRPL37, MRPS26, MRPS9, MTHFD1, MTR, MXD3, MYBL2, MYC, MYO1H, NCAPD2, NCAPG2, NCAPH, NCBP1, NDC1, NDC80, NDUFA8, NDUFS1, NDUFS5, NEIL3, NEK2, NET1, NNAT,
NOC4L, NOP9, NPM1, NR2F1, NRAS, NSA2, NSL1, NUDC, NUF2, NUP107, NUP160, NUP188, NUP205, NUP210, NUP50, NUSAP1, NUTF2, OAZ1, PA2G4, PABPC1, PAFAH1B2, PAICS, PAOX, PARL, PARP1,
PARPBP, PBK, PCNA, PDAP1, PDE7A, PDHA1, PDK3, PES1, PFDN1, PFDN5, PFKL, PGM1, PHPT1, PIF1, PIGQ, PKM, PLK1, POLA2, POLR2G, POLR2M, PPAN, PRC1, PREP, PREX2, PRIM1,
PRKAR2A, PRMT3, PRPF19, PRPS1, PSIP1, PSMA1, PSMC1, PSMC3IP, PSMD1, PSMD14, PSMD2, PSRC1, PTMA, PTRHD1, PYGL, RAB1B, RACGAP1, RAD21, RAD51AP1, RAD54L, RALY, RANGAP1, RBBP4, RBM14, RBM3,
RBM38, RCC1, RCC2, RDX, RFC2, RFWD3, RMI2, RNASEH2B, RNF26, RNPEP, RPA1, RPA2, RPL19, RPL22, RPL36A, RPL4, RPL41, RPL9, RPS16, RPS26, RRM2, RTCA, RUNX3, RUVBL1, SACK1D,
SAE1, SAMM50, SCARB1, SEPHS1, SF3A1, SF3B2, SF3B3, SF3B4, SFXN1, SIGMAR1, SLC16A10, SLC1A5, SLC25A13, SLC43A3, SMARCB1, SMARCE1, SMC3, SMN1, SMS, SMYD2, SNRNP200, SNRNP25, SOX11, SPAG5, SPC24,
SPC25, SPDL1, SRSF1, SSRP1, STARD7, STIP1, STMN1, SUV39H1, SUZ12, SYS1, TAF10, TALDO1, TARDBP, TCF19, TCP1, THOC3, THOC6, THOC7, THOP1, THUMPD1, TICRR, TIMELESS, TK1, TMEM183A, TMEM97,
TMPO, TOMM40, TOMM70, TOP1, TOP2A, TOPBP1, TPGS2, TPX2, TRAIP, TRIM27, TRIM59, TSN, TTK, TUBA1B, TUBA1C, TUBB, TUBB2A, TUBB3, TUBB4B, TUBG1, UAP1L1, UBAP2, UBAP2L, UBE2S, UBE2T,
UBR7, UCHL1, UHRF1, UNG, UQCR10, UQCRC1, URM1, USP1, USP14, VCP, VDAC3, VPS35, WARS1, WDHD1, WDR1, WDR26, WEE1, XPNPEP1, XRCC6, YWHAB, YWHAE, ZC3H15, ZDHHC6, ZWILCH
